Organism: Mus musculus
Source: miEAA, NPInter mature

microRNAs (17):
mmu-miR-497a-5p mmu-miR-743a-3p mmu-miR-1907 mmu-miR-103-3p mmu-miR-15a-3p mmu-miR-322-3p mmu-miR-15b-3p mmu-miR-101b-3p mmu-miR-101a-3p mmu-miR-144-3p mmu-miR-16-1-3p mmu-miR-107-3p mmu-miR-327 mmu-miR-195a-5p mmu-miR-1943-5p mmu-miR-466g mmu-miR-743b-3p

microRNA set: Pde4b
